# alpha-N-acetylneuraminate alpha-2,8-sialyltransferase activity

Organism: Rattus norvegicus
Source: Gene Ontology annotations
Aspect: molecular function
Evidence codes: IBA biological aspect of ancestor; IEA electronic annotation; ISO sequence orthology; ISS sequence or structural similarity

Catalysis of the reaction: CMP-N-acetylneuraminate + alpha-N-acetylneuraminyl-(2->3)-beta-D-galactosyl-R = CMP + alpha-N-acetylneuraminyl-(2->8)-alpha-N-acetylneuraminyl-(2->3)-beta-D-galactosyl-R.

Genes annotated directly (5):
- St8sia1 (ST8 alpha-N-acetyl-neuraminide alpha-2,8-sialyltransferase 1): enables, IEA; IBA; ISO
- St8sia2 (ST8 alpha-N-acetyl-neuraminide alpha-2,8-sialyltransferase 2): enables, ISS; IBA; IEA; ISO
- St8sia3 (ST8 alpha-N-acetyl-neuraminide alpha-2,8-sialyltransferase 3): enables, IBA; IEA; ISO
- St8sia4 (ST8 alpha-N-acetyl-neuraminide alpha-2,8-sialyltransferase 4): enables, IBA; ISO
- St8sia5 (ST8 alpha-N-acetyl-neuraminide alpha-2,8-sialyltransferase 5): enables, IBA; IEA; ISO

Identifier: GO:0003828
Synonyms: alpha-N-acetylneuraminide alpha-2,8-sialyltransferase activity
Parent terms: is a sialyltransferase activity
